Organism: Homo sapiens
Source: Harmonizome dataset ENCODE Transcription Factor Targets (part 4 of 4)
Set type: transcription factor
Association: target gene-transcription factor associations by binding of transcription factor near transcription start site of gene
Measurement: transcription factor DNA-binding by ChIP-seq

Genes, continued:
TMEM68, ULK2, RECQL, RABGGTB, DHRS3, AGO3, BEST4, ZNF343, MED15, RBSN, POLR3GL, DMRT3, CTCFL, MIR339, GPRASP2, WDR53, ARPIN-AP3S2, MRPS34, LYPLA2, TLR5, ANXA6, MKRN1, COMMD3, MYL12A, SLC60A2,
TERF2IP, SLC35G1, C8orf44, SLC16A5, PPP1R35, GCLM, LDHB, SH3RF3, COA1, INTS13, CDKN2B-AS1, SPG21, NABP1, BMPER, ELAPOR2, MIR330, CENPC, MMP11, CRYGC, SCT, PIGM, GFOD1, OXSM, GGNBP2, MIR3960,
NEU1, DLL3, TRIM37, POLR1F, TLCD4, THRB, RND2, GART, E2F3, PDCD2L, CARD6, SNTA1, LOC284080, TIMCC, SOD3, COMMD7, MBOAT2, RPS27, VPS33A, NEXN, EHD2, GANAB, SECISBP2, PPP2R1A, SNX19,
DPH6, KIAA2013, NDUFS5, CCDC47, CALM2, ADM, RBMS3, PLPP1, SGSM1, DDX11L9, RIPK2, AZI2, CALD1, SCYL3, NAGA, COP1, AKT1, SP9, TRDMT1, PRMT9, TRIM59, PPP4R3B, TMEM185B, EIF3E, CAPN10,
TMEM259, BSDC1, SELENOI, VCF1, EIF1, HERC5, IPCEF1, POPDC3, ELFN1, MIR4422, MAP4K2, CD46, ADAMTS6, C18orf54, RPL26L1, NSUN5, DLEU2, TMEM72, SECISBP2L, SCN4B, RNF220, PTGES2, ZBTB8B, FAM20B, GCC1,
THEM6, MGST3, MRPS9, TNFAIP3, ABLIM2, CEP76, MIR550A1, MLF1, FUT4, MBLAC2, PTPRCAP, COLGALT1, COX15, MZF1, UPRT, MVB12A, SRP72, COX8A, STK40, ABCB7, ITPRIP, CT45A3, UNC5CL, TTF1, CACNA1E,
CASP10, TBR1, GSC2, RICTOR, MTMR10, FIBP, C18ORF21, ELOVL5, PKIA, GEMIN6, ADGRF5, MCEE, FBXO11, MPC1, METTL2B, GPBP1, TAF13, DPAGT1, MIR19B1, FLRT3, OMA1, ISCU, NRARP, DYRK1B, LRPPRC,
OR10A5, SDHC, CHMP4A, MKKS, AVL9, RUFY1, ZNF462, DNAJC9, TERF2, DUSP12, IBTK, ACTR1A, ZKSCAN4, DDX5, CATSPERD, VPS33B, LOC727710, ATG2A, MAGOH, HAUS3, LOC100129046, TRIM41, AKR1C1, PUM3, NSA2,
ATE1, SLITRK6, U2AF1, FBXL9P, SLC4A1AP, HES3, ST3GAL4, BLOC1S5, ITFG2, DPY30, RPS26, LDLRAD1, BAX, ATP6V1F, MTCL1, SNORA70, SMU1, HTR5A, WDFY1, MYCBP2, THAP1, CCL2, NFX1, PPA2, CCDC152,
PCNX4, RPS6KB1, CCL24, ATP5MC1, MIS18BP1, TMEM38B, TIPIN, B3GAT2, PPIC, DISP3, MIR759, ADGB, THADA, WRNIP1, ZNF497, LOC284395, HIVEP1, ZNF875, SLC35D4, MRPL17, C6orf89, OCEL1, KIF20B, TMEM255A, DYRK1A,
SMAD5-AS1, PCDH17, VILL, TRAF3IP2-AS1, SPIRE2, RHOB, ALDH9A1, CAPZA1, DHRS13, JUND, FLT3, CHAC1, PRKAR1A, LYPD1, NCAPG2, UBR3, DLX6, PER1, SIRT2, BCO1, STX17, CDC37L1, PREX2, MIR1292, SMC1A,
DENND2C, CASZ1, NUSAP1, DNAAF6, FOXO4, SMARCD2, TRIP11, TP53BP1, ENTREP1, IFT172, LOC100507501, PPARGC1B, IL18RAP, NCOA7, BABAM2, FAM3A, ZNF622, FKBP3, CMKLR2, SYNRG, RPA3, OSBPL3, COPS7B, CLTB, PRSS35,
SMAD3, KLHDC10, AK9, DGLUCY, SLC25A21, PCED1A, LINC00518, BRK1, CNOT11, DNAJC7, RALGPS2, RHOBTB3, F2RL1, CRYZ, PEX11B, ASL, DMRT1, PLD4, NDFIP2, DRAM2, HIGD2B, FDX1, TREML4, TMCC3, TFEB,
SAGE1, TTC1, SCLT1, HP1BP3, PRMT3, RGS17, LINC00265, ABCD2, ATP5PD, PDCD6IP, LOC100133315, FGF2, THAP7, RAET1G, MIR196A1, MTMR14, RTCB, AHCY, POLR2G, RMC1, SLC26A6, MTRF1L, ESCO2, DENND2B, TBX19,
IGF2BP3, MYO9A, COXFA4L2, RMND5A, IGF1R, LOC100379224, TP53RK, DCAF1, GPATCH4, PIP4K2B, BPIFA2, ZNF611, EIF2B3, TRERF1, RDX, RALA, RAP2B, FEM1A, ILK, NBEAL2, POLE2, HRCT1, PEAR1, DOCK8, TRAPPC13,
COX6B1, INHA, PRRG2, UBE2V2, SMIM43, R3HCC1L, TOB2P1, SLC35E3, MPPED2, MIR4690, PRKAR2A, SIPA1, TRMT1L, SENP7, PRMT2IP, PTH, SLC35E1, C6orf118, ADRA1A, STARD3NL, CEP55, FANCF, ACTN4, TRA2A, ANO9,
DDX19B, NECTIN1, MED25, KARS1, LOC642846, LOC100287846, STK11, SLFN12, POLM, CNOT4, HEMGN, HBS1L, AGPAT5, SMG1, SUPT4H1, AASDHPPT, ASH1L, MRPL57, MGC2889, PPP1R3E, RBM38, CCNDBP1, ACAD10, KHK, CCL1,
BBOX1, MED16, CAPS2, POGLUT2, PSMG1, DPH3, VPS26A, GAS2L3, NCKAP1, TIMM9, TMSB10, GLRA1, HSPA5, H2AC11, ST7-OT4, CHST2, KATNB1, SATB1, CUTA, POLDIP3, MIR3918, DYNLT1, UBE3B, TEX10, SNX30,
IPO9, ORC4, SNORA6, SLC35G2, PLEKHM1P1, BACC1, GALT, STX6, ZFP36L2, DNAJC24, GK5, RAB39B, EID2B, CBX3P2, RPS14, NOL7, NCOR1, PPM1D, RDH11, TCF12, ITGA8, FASTKD2, RAD17, PBK, TBX20,
C5orf34, GLI3, PMS2P5, MORC3, MRPS2, AP1S2, GAB1, INPP5B, UBE2O, SCRN3, RAB1A, SNORD35A, RARA, RRM2, DAP3, CHCT1, PTRHD1, TMEM101, PDE1C, MST1P2, SPATA18, KCNJ15, FBXO8, RAB30, PLCXD2,
PIGL, ATF6, ZNF107, ANKHD1, TNFRSF10A, NSMCE2, NDUFB1, MTHFR, POLR2E, FAM86HP, MRPL42, GDNF, OTUD3, TAF6L, MEX3B, CBY1, LRRK2, FAM50B, ZNF215, C14orf119, NBPF1, C2orf68, HTRA2, CPEB3, LXN,
PRKG1, MNS1, ZFP69B, LONP2, TIAL1, TEF, RBM47, LPL, SACK1E, FAM114A2, MRPS25, CCNG2, SMIM20, TBCK, DHX32, RBP1, SLC35F3, GJC3, UROD, INAFM1, PPP2R5E, BIVM, CRACR2B, FZD3, MCIDAS,
PTX3, H2AC13, SLC38A12, IFFO1, BCRP2, KLKB1, MRPL20, GPR39, CCDC142, H2AX, ADRB1, LRRC8C-DT, CMSS1, SPATA17, ZNF432, XRCC6, SREBF1, IWS1, ZMAT5, CD55, CDKL3, CKS2, RETSAT, RFLNA, SUMO2,
METTL6, GADD45A, MIR3665, TPT1, RNF32-DT, CTDSP2, RPTOR, REXO4, LRRC34, GPAT3, DAD1, CBR3, ZNF594, KCNK5, SLC16A4, H3C12, PCBD2, MRPL54, LPP-AS2, TCF21, RRS1, PLEKHA1, OOEP, SPRYD7, MOB4,
ZNF487, PIGK, AP3M1, PRCP, LOC344967, CLSTN3, NEURL2, FOXB1, LETM1, DNAAF9, CNTROB, SLMAP, LOC100130691, COG3, UBB, LOC81691, CDK19, PLPP7, LOC100506844, KAT7, SNORA63, RPF2, PSMB5, WT1, LOC285847,
NEK1, SLC9A1, ARHGEF3, DIPK1A, TMEM263, HDAC7, MSANTD4, CCR10, MYO18B, PIK3R2, DZIP1L, RTN1, GLUD1, GTF3C5, AGT, ELOF1, P3H1, STRN3, LYRM2, BCL2L2, BCL2L13, CDK20, DDX31, FAM91A1, CYTH1,
ASTE1, C7orf25, PSMB1, DENND5A, METTL8, NSMAF, AZIN2, ROR1, FTCDNL1, NPHP4, AKR1B10, WDR55, RNASET2, LRRC23, DSN1, CHST4, DNAH12, SNPH, HMOX1, NARS2, NPHP3-ACAD11, RUVBL1, HCFC1R1, RNPEP, SULF1,
ORC3, GRHPR, TARBP1, SLC27A4, LCAT, HSPA12A, SNORA74B, SCRN2, FAM47E, ETV6, SLC16A2, HSD11B1L, BOD1L1, SLC29A3, ZBTB7B, SNORD75, DOCK11, TENT5C, SHB, UTS2, STEAP2, UQCC3, CRADD, AAMP, MIR4258,
NOL6, PPP2R5B, MARCHF6, ZFHX3, STAG1, MIR942, MRGPRE, ZNF101, AFG1L, IFFO2, DEPDC4, DEF6, DDX12P, LRRC8E, PPP1R9A, CCDC9, ATP6V0D1, LYRM1, HTR3A, SLC17A5, RIMBP3C, MED8, GPR3, AFDN-DT, SOX5,
KIF18B, ACTG1, WIPF2, SMARCE1, LRRC8B, SERF2, ABCD4, LIMK2, HBG2, HNRNPA0, C19orf44, NPY2R, EGF, MIR4513, EML3, TEAD4, RWDD2B, CNOT8, SUPT7L, CCT6A, RAB13, CYP3A5, SMAD1, SNORA70G, RIMS2,
RETREG1, ZNF321P, VAMP8, GADD45B, HELZ, MRPL32, INTS3, DSE, EPRS1, ST6GALNAC3, SAT1, FBXW9, NEUROG1, ERCC8, MIR181B2, ANKRD54, KCTD5, FBXL3, SHISAL2B, H1-4, CPSF3, SLC9B2, ACAP3, BBS10, PRMT7,
MROH8, AHSA1, HNRNPC, RPS6KB2, CRNDE, UBR4, POP1, ENTPD3-AS1, FRG1, P2RX6, COX6A1, TOM1, EVA1B, GTPBP3, STEAP1, KANSL2, LOC283693, URB1-DT, ITGAV, RNF182, CPD, NSFL1C, GPR78, GTSF1L, TSC22D2,
TBXAS1, FIZ1, RAB33A, ELP3, ABI3BP, KLF9, ACSF2, KLC1, ARG2, ACAD8, COA6, GNAQ, MIR15A, PDPR, TTC16, PLD6, MYL12B, FBXL19, NAXE, AP4B1, KLF7, DMXL1, DUSP28, OR52N4, ACP1,
APMAP, FBXW2, BORCS8, RBM27, FIG4, TMEM33, KLHL15, XPC, PKIB, EEFSEC, RNASE4, MIA2, ZNF239, NXPH4, KIF5C, MMAB, THAP4, PPRC1, ASXL3, SLC39A13, LACTB2, KRTAP10-5, CARS1, RP9P, CTSO,
UTP11, OR4K17, MYC, PTP4A2, LOC100499489, PIWIL4, AMOTL2, RBBP9, GSTM3, SH3BGRL3, LOC643623, TMEM115, ARFIP2, RNF216P1, F2RL3, MIR3175, LOC100506688, SPTBN4, GFM2, TRPM7, ZFAND4, IQCC, EIF4ENIF1, MORN5, TRAP1,
LMF2, DCTN6, FPR3, C16orf89, VCL, NDST4, ERLIN2, CAMK1D, LMBR1L, TUBG1, TEN1, BPHL, EIF1B, FOXP2, SNRPB, MIB1, IFT70A, CEBPA, NEK11, EPB41L4A-AS1, FOXJ2, NAA15, ESRRA, HIKESHI, WASHC4,
LINC01549, TMEM132E-DT, PIP4K2C, TRPM4, SSR4P1, RSBN1L, RGL3, NFIL3, JMY, SPAG5, SNHG3, MIR4785, TGFB1, ERMN, LOC286190, TUFM, SYS1, NRBP1, NRG4, PLEC, HNRNPH3, AMZ2, ART1, CHUK, MPP2,
CDO1, LINC01547, EP400P1, FTX, RAB11A, GPI, RNF5P1, ZNG1C, CLPB, FREM2, PLXNB2, PRMT6, MED24, PRUNE1, FAM24B-CUZD1, SNX25, PAGR1, PURB, LTV1, COG8, SGF29, ARHGEF17, RHPN1, ANAPC13, STX16-NPEPL1,
AP5Z1, ZMYM2, FANCD2, ZNF337, PRKAB2, SNHG7, SAMM50, BOLA3, DNAJC2, RAB14, SLC22A3, SYNCRIP, NSG2, NKX6-1, FAAP24, BIRC2, LOC285074, CCDC40, ATG9A, PELP1, IL6, MIR16-1, HNRNPA3, SNX5, MED27,
SPMIP8, SFXN5, PEX6, EXOSC5, PRDM10-DT, CEP164, SUN2, EXOC4, SLC7A5P1, DNAAF2, C10orf105, F11R, ZNF341, ABHD13, ZNF322, TDP2, C1R, BRCA2, EIF4E3, LINC00173, BATF3, BUD31, LRRC59, ZKSCAN2, MIR22HG,
VPS18, BLOC1S4, RABGAP1, EEF1B2, SSX2IP, SEC62, SPOCD1, DYNC1H1, NFIA, CNOT9, POFUT3, EXOSC9, MACROH2A2, ADCK5, PACS1, AAMDC, BTG3, TRIM45, GATAD2B, YAF2, ALKBH5, MEIOC, ABTB2, ATP6V1B2, BCKDHB,
EIF3A, PDIA6, TOMM34, BUB1, MAP3K7, EVPL, APOBEC3F, ARL10, SNORD42A, C1GALT1C1, FAU, STEAP3, SLC8A2, SRSF11, IFI16, FAM13B, PGBD4, MROH6, TMEM245, SCARNA16, EPB41L2, GRHL3, EXOSC4, PABPC4, FHIP1A,
PRAF2, MGAT4A, HAUS4, CFAP210, KMO, EIF3H, ANGEL2, SIN3B, PRKDC, LINC00473, NPBWR1, LOC439994, PCM1, NPAT, GLCE, ANKRD26, SMG7-AS1, NEMP2, ZNF350, DEPP1, SHARPIN, STARD10, GPAT4, MRTFA, MAPK10,
APBA1, MACROD2-AS1, MIB2, ISLR2, BOC, POFUT4, GATD3, RANBP9, PICALM, SKAP2, RPP40, FSCN1, TAF4B, LOC284023, KHDRBS1, SLFN5, SPACA9, SDHB, CCDC43, MTO1, AMPH, HIPK2, VSIR, SON, MRPL36,
ORC6, GTF2A1, KLF14, TTC7A, GMPS, CEP126, GIN1, ADGRV1, SAP18, MTMR9, HAT1, MAN2C1, MBTPS1, ZER1, WDR1, SNORD57, ZBTB5, C6orf52, TAB2, CHMP6, JKAMP, TBCE, TGFBR1, RNF135, SOX13,
TCP11L1, GJB7, ZNF397, PIK3C2B, ID1, EXO1, DUSP10, SNORA24, DDAH1, ANAPC16, ID4, GPX1, LOC644145, RBM48, WBP11, RBCK1, LSM1, SPEN, MRPS14, FAM138D, RGS16, PPID, PLCH1, MIR215, ART5,
COMMD3-BMI1, ATPAF1, MRPS35, COL4A6, LDB1, NCDN, SNX15, C2orf76, RNF130, PDZD7, DENND1B, TIMM13, PGCKA1, NET1, RPS7, TRAK2, MIR3165, DNAJB11, SLC6A15, DNAAF11, CCDC14, RNF41, TAF15, NPAS3, MIR19A,
ANO5, RIPK4, PHF8, BLZF1, EMC7, ZNF460, ANKRD19P, NOS3, DGCR11, APOE, LOC100270746, ANKRD13C-DT, WNT5A, MIR4727, LOC93622, ARL16, CIBAR1, RFXANK, CLIC2, ADAM17, HMGXB3, ABRAXAS2, SASH1, ZCCHC7, ALDH5A1,
TUBGCP6, HELQ, RBM23, MIR586, BUB3, ACTN3, GABARAP, XRRA1, SLC25A1, LOC100130298, EYA3, PMF1-BGLAP, MIR639, GTPBP4, KRTAP13-3, MSC, NDST3, SNORD34, PYGL, CALM3, TMEM9B, DUS1L, UBR2, IKZF2, HNRNPDL,
KCNB2, NDUFS4, RASGEF1B, ENSA, LOC388942, AP1G2, METTL14, H2BC8, TPI1, PRPF19, MIR335, UTP3, CHD4, BRF2, SRD5A3, ZFHX4, ARHGEF12, IFNAR1, MLLT10P1, S100A10, PEF1, STRAP, AP3S1, GJA1, SACK1G,
IDS, GAK, LOC100287944, ZNF614, ARMC5, MPHOSPH6, CHMP1B, SNAP25, PROCR, SRXN1, MIR4764, BSN-DT, HACL2, ST6GALNAC1, MIR193A, PPP1R3A, MIR1284, RANBP17, MKRN3, ZC3HAV1, HEATR6, ADAMTS10, MITD1, TIMM17A, GDAP2,
RBBP6, ACTL10, KIAA0586, TDP1, SPRY4, SIK2, MIR3158-2, SLC25A24, DCTD, ZNF606, ERG28, MED29, LYAR, CDK11B, PCED1B, TUBD1, CACNB3, PHB2, CLK4, SNORA16A, CDC26, MIR3153, ENOX1, ATL2, SPACA5,
LOC339803, MRPL48, ARHGAP10, ASAH1, TAAR2, MIR92A1, LINC00460, GSK3A, AMER2, ELP1, SETD1B, ADGRD1, EDEM2, PRXL2B, RABEP2, SNORD104, METTL25, ADGRB2, CDK9, PHF19, ERAP1, CFL1, CTPS2, P4HA1, CNDP2,
CDC42EP5, FAM120AOS, NDUFC2-KCTD14, IFRD1, DGKE, PCLO, MIPEP, JMJD8, RPL27A, NDUFS3, SPRY3, VCF2, ZNF2, KAT2B, AOPEP, SF3B1, DPYSL5, TRIQK, NASP, TRAPPC10, MAP2K7, N4BP2, LINC00113, MMP25, PCYOX1L,
GCNT2, FOXO3, USP11, PSMG3, NFKBIZ, METTL23, MCL1, RAD51B, MNMIP1, HIC2, SUPT6H, ATXN10, ATP2C1, LOC100506469, CAT, LOC100506746, ZNF24, CMTM3, GOSR1, PTTG3P, LAMTOR1, SLC27A3, FAN1, G2E3, ASAH2B,
GID8, FLVCR1, VSTM2B, MTRNR2L1, RNF19B, CPSF4, FNDC3B, NFYA, MRPL45, ZDHHC5, SLC2A13, COL25A1, TFCP2, CMTM6, MESP1, TBC1D31, RPP38-DT, GNL2, IER3, GALC, SPART-AS1, ZNF30, VPS37B, LRATD2, LRRC58,
PKD2, MROH9, GPR180, OR1N2, C10orf95, WTAP, COG4, RCN2, IRGM, SNORD15A, FAM13C, GPRC5C, USP22, APOA1, XPOT, MARCHF3, UEVLD, IGF2BP1, EIF4G2, UBE2D2, SS18L2, SEC61A2, ATP2A3, UCHL1, TSC22D1,
FSD1L, LOC100130238, C2CD4C, OS9, SAE1, SENP5, RPAIN, DCAF17, PCDH15, SSH1, LOC642236, RPRM, GTPBP2, COX14, MRPL19, ADCK1, CEP85L, CYP51A1, KLHL12, MAP1S, HMGCR, RASSF6, PLCB1, EXOSC6, TMPPE,
TIPARP-AS1, USP48, GTF2I, C11ORF48, EPB41L4A, TOP6BL, HPD, SGPL1, BANF1, PAFAH1B2, ZNF182, CDC14A, AGA, NINJ1, CDC7, H1-10, TMBIM4, LRIF1, SCARB2, SBF2, MIR1296, SF3A3, IFT88, USP28, CTSC,
AHCYL2, REEP1, NDUFB6, LOC100506804, LRRC20, AFAP1, PIK3R3, CEP89, CPSF7, PPP1R14A, CDADC1, VAMP1, RSBN1, GPN3, VPS29, SNAR-C3, DDX10, MAIP1, TIPE3, MIR449A, UBE2A, MSRB2, ARHGEF37, PISD, THAP10,
CDIP1, CDC20B, NFXL1, PFN2, SMNDC1, DCAF8, SCAF8, XPNPEP3, NDUFAF5, PANK2, SNORA57, SPOCK2, FAT4, SNORA14A, EIF2AK3, DYNLRB1, KIN, ALDH18A1, CHCHD3, BCAT2, GLYCTK, RPL24, MRPL27, TFIP11, ZNF283,
COLGALT2, CHD8, AHCTF1, VHL, MIR3655, MRPL14, TRIM68, SPATA9, HBEGF, STAR, FANCC, ANG, ACD, ATRIP, GMEB2, EPHB6, PAIP1, RAB4B-EGLN2, UBE2R2, MRPL47, KIFAP3, ST7-OT3, TM9SF2, APOBEC3G, ZAP70,
PDXDC1, SGCE, TRNAU1AP, MIR4655, RPS13, LRRC10B, TIGAR, ISL2, NEK3, AIMP2, LSM4, RACK1, ZNF583, WSB1, CLTA, CNTN1, TOB1, PIAS3, COBLL1, DDX49, RBP7, MTIF2, WDR36, DNMBP, RPS10,
ZNF226, OPRD1, ZDHHC16, MIR1204, AHNAK, GABPB1-IT1, FAM120B, MAPT, RTN3, CARINH, FNTB, TMEM37, GCFC2, HARS1, ACP3, CEP95, TMEM51-AS1, RGMB, MUC1, NIBAN2, ZNF615, GAR1, EXTL2, ARL6IP4, NEUROD4,
CXXC4, ZNF625, LNPEP, CACTIN, ATXN2, SEC14L1, STT3B, PRR19, EED, EMC8, LOC100507462, PRDM4, DNAJC5B, PCTP, PRC1, DFFA, DOCK8-AS1, ETF1, EIF3F, MRPL21, DDX60, GPATCH8, LINC00273, IMPDH1, PUS10,
IQSEC1, ADAM22, MRPL4, RBM28, ZNF384, CSNK1E, PTBP1, PRICKLE1, BCL7B, CNOT7, VPS26B, RHOJ, NOL9, TSPAN6, DCAF4L2, PCK1, AGK, GNPTG, FKBP8, LYSMD1, WDR25, RCOR3, NES, APEX1, QPCT,
SOX11, FURIN, TMEM97, HNRNPD, SYNJ2BP-COX16, C20orf144, ATP5F1EP2, CFAP410, MAMSTR, KIAA0232, HCRT, TFR2, RAB5B, DDX19A, KPNA5, EEF2, SLC9A9, COL2A1, ATP5MC2, VCPIP1, OPA3, HPS5, KPTN, CDCA8, MGST2,
MIR1258, UBR1, PEX13, UBA52, YWHAZ, PALB2, GPR85, EHD1, SYN2, FAM161A, CRKL, MRPS22, IGDCC4, TMEM100, ZFAND2B, SLCO5A1, HSPA13, CAMTA2, RBM12, PAFAH2, C19orf25, ATG4C, HMSD, NCAPD3, STING1,
EIF3M, PLD1, SNX33, PLEKHA7, TMEM183BP, SESN1, STN1, ZFP91, PRPF4, NARF, ASB6, CDC42EP4, PRSS38, TMEM150A, LEMD3, SNORA44, RPP30, LOC256880, SNHG32, ACIN1, TRPC1, MTIF3, TAS1R1, DPYSL2, RIT1,
MIR320C2, CSRP2, ITM2C, FGFBP3, TLR3, KCNAB2, CCNT2, HES4, SNORA32, KLHL22, HMCN1, TRIM23, CFAP298, RHBDD2, CCDC126, MIR423, COL27A1, CDKL2, ZNF280A, TMA16, LRFN2, RBM15B, NAA80, CDS2, PLD3,
RIN2, CSRNP2, CDC25A, PPP6R1, WDR11, MIPOL1, RBAK-RBAKDN, LOC100132891, DDX28, HSCB, AAGAB, DNAJC1, AP1G1, TPPP3, HSPA14, CCDC24, ELK1, CREB3L4, N4BP1, PAX6, TCTA, SECTM1, MRPS30, HEPH, PGGT1B,
ARNT2, SPATA4, HIF1AN, SOD1, ZNF12, SLC15A4, AIM2, BRD8, PRORP, CIAO3, ZCCHC4, STK36, SPAST, ROM1, SUGCT, GUSBP2, MRPS15, DET1, TM2D1, NDUFA2, ARHGAP22, BCHE, SLC25A32, FAM138A, CACYBP,
BPGM, RPGR, RELL1, PIR, FBXO4, XPO5, VPS25, ZNF212, GSTA4, YBX3, EIF3G, SUFU, DELE1, AKR1B15, IL11RA, ADAMTS5, PPP2R1B, SNORA21, TMEM200B, PKDCC, RNF4, H2AC8, AARS2, MRPS5, MIR1282,
PTPRU, ASB5, ANKRD50, ACSL1, ARRB1, SNORA84, NUDT13, POLR2B, NCKAP5L, CREB1, EBPL, HS6ST3, GOLGA4, FAM168B, SNORD81, TRIM46, MIR101-1, MYO1H, BFSP1, UNC13B, ECD, EIF2S2, ORMDL3, PRMT5, SLC14A1,
MIR612, MIR23A, VPS45, CNOT1, CR1L, SFSWAP, DIAPH2, PCBP2, ERBB4, ANAPC4, IGFBP5, STC1, TERC, PABPC4L, DNAJC9-AS1, DUS3L, SMARCAD1, INMT-MINDY4, NR3C2, ADK, TRIM36, TMEM223, LOC100128531, BACE1, NFYC,
GPR63, ZFAND5, ZCCHC12, TKT, TRAF3IP2, LOC339166, ZNRD2, PLEKHG2, DCUN1D5, TGOLN2, C11orf65, MLLT10, TAF2, TOMM5, PIP5K1B, SRPK1, ID2, H4C11, ZNF619, SAYSD1, NOCT, EFNA5, TSLIG2, TYW3, TBCC,
ZDHHC6, PAM, INPP5J, DEMA1, BRIP1, CRNKL1, PSMA3-AS1, KATNAL1, RIBC1, TOMM6, RHOA, MTFR1L, SIRT7, SPX, POMK, ZNF225, ANKS1A, DHX35, TOX4, LYPD6, STXBP2, ZMAT4, SLC6A9, SKIC3, CCNL1,
ABCG1, CAB39L, TFB2M, ZCCHC17, FAM167B, TCFL5, SNORD42B, IMMT, PRKAA2, DDX46, NSUN4, MIR10A, H2AC12, ZNF266, ELP4, HGSNAT, MIR1539, MARS1, PPIL1, ZNF544, USP3, HSPD1, MMS22L, PCSK5, MYBBP1A,
P2RY11, HADHA, AKR7A2, CCDC80, COL13A1, GLRX, ERI2, NSUN6, MB21D2, SNCB, NDFIP1, PAF1, SLC4A1, TAF1D, PAWR, VWDE, VPS4B, DCAF6, SLC3A2, CLMP, HLX, ZNF213, SOBP, TXLNG, SNORD30,
HSPB8, SCARF2, ACTB, CA11, MARS2, SCAMP1, TRMT13, BYSL, TMEM144, DNAJC19, ST3GAL1, DHX57, ADO, DRC9, NUP107, SNORA9, FAF1, SETD5, FKBP5, METTL1, ELK4, HMGXB4, GOLGA7, MGC45800, LPP,
RNF144B, RCCD1, MIR4756, RO60, H4C9, RRM1, CS, DLEU1, RPS28, SLC30A1, SYNGR1, ZNF219, SLC25A53, LOC100134868, TXN, ZNF227, IPPK, KRT77, IL10RA, EPS15L1, TBC1D2B, LTBP4, AK3, UBE2C, C5orf63,
MS4A4A, RTEL1-TNFRSF6B, KLF11, ITGA6, LBR, MRPL44, EIF3B, VMAC, FADS1, ENTPD7, H2BC17, PIGU, DAAM1, PWP2, MYOCD, ATP5ME, TIMELESS, CRTAP, NUDC, C5orf22, NAB1, OR52A1, SLC9A2, MOB1A, TMEM59,
KAT5, PSMA2, ARRDC4, TMCO6, POLR3E, PNKP, NT5C, DNAJC4, STXBP4, MIR4713, CEP83, ODR4, SNORD43, ESAM, CPS1, LINC01465, KLHL3, GLTPD2, SNX21, TAF1, ZBED11, DYNC2I2, LSM10, RNF11, YARS1,
MNAT1, CROT, PIPOX, CSPP1, ESYT1, GPM6A, NQO2, IRF7, NBPF10, TOR1B, ZNF595, HYAL3, GFOD2, RTN4RL1, VMA12, UBN2, TSNAX-DISC1, INSYN2B, RSL1D1, BAG2, THG1L, STARD3, PLEKHG1, TRUB2, ARL8B,
CLIP4, ZNF14, CAPNS1, CPE, OSCAR, CBX4, GALNT11, SLC71A3P, ZNF627, HEXA-AS1, E2F4, EIF3K, TYW1, ATG5, KDM2B, CLASP1, CNN3, SMARCD3, BIRC3, ZNF224, AGL, LINC01551, ETNPPL, EIF4A3, PGRMC2,
ACKR3, GPR160, FCGR2A, CASC3, USPL1, UBE2Z, SERPINE2, SLX1A-SULT1A3, TSPAN12, MIR4273, BET1L, ZNF331, DAP, CELSR3, TEN1-CDK3, PIAS4, MFAP1, BRWD1, ZNF451, ACOT7, WASH7P, MIR4647, SELENBP1, AXDND1, STPG2,
COQ4, PPP2R3A, MRPS18C, KTI12, NUP160, NFKBIA, TAF12, RPL17, PPP1R3D, IQUB, BOLA3-DT, CBX2, TMEM106C, ZNF286B, C19orf53, CBX3, OBI1, CSNK1A1, ZNF621, SAT2, SYPL2, APBA3, MMP15, RFX2, CAMKV,
RAB23, WDR43, RSRP1, PIM1, CCDC134, CACHD1, FLCN, MB, IZUMO1, OLA1, TAF6, TTC38, GAS5, DLGAP1, SLC35F6, GCN1, SLC66A1, CD300LG, ARHGEF16, LMTK2, SNRNP200, COLEC12, HDAC8, SPAG1, DIS3,
CDC42SE2, ZNF326, ZNF573, STARD7, FKBPL, H2AC18, UFC1, RNF141, GBP2, CCDC90B, MAGOHB, ZC3H11D, DYNC1I2, NUDT22, TSR3, BTN2A3P, NDUFS7, H2AC19, IFI44L, PTER, LOC100499484, ZNF285, SUCLA2, DAB1, MSRB1,
DCAF16, ZBTB44, NME2, KCTD3, NCBP2, ELMO1, MAP1LC3B, TANGO2, EPM2A, CA1, ACADSB, GTF2B, PSIP1, DIMT1, SDHD, SNORD45B, ZNF484, SNORD79, ZFHX2, TAF9B, TTC5, CYREN, XRN2, CLSPN, LRRTM3,
SMIM15, MRPL3, TAF7, HOTAIRM1, JUP, CSF2RA, APOBEC3B, SCAND3, MIR4762, FRMD6-AS1, CEP120, NXT1, SEC23IP, NUCLEOLIN, IFI6, SLX9, TMEM266, MBNL3, PLAUR, RAB2B, AMIGO2, CCZ1B, WDR89, PAN3, UGGT1,
HNMT, DIAPH3, EMD, SMC4, CLSTN1, GMNN, LOC643201, DCAF10, BIN1, MESP2, COX16, VWA3A, FBXL5, APOL2, RHOG, OIP5, LRRFIP2, CDKN2C, LOC100129917, RHCE, CNRIP1, PNPLA4, ZFP30, PLBD2, SPA17,
MLIP, CLECL1, LHFPL1, CD33, TSPAN31, UVRAG, VPS72, SVEP1, FAM86B1, IGFL4, ARFGEF2, CHCHD5, MIR99B, SEPHS2, TAB1, ZMYM6, DUSP2, ADARB1, SNHG4, BRME1, LINC02913, UQCR10, EEA1, CNIH3, ZNF292,
C21orf58, ALOX5, TMEM179B, PDZD8, NRCAM, TMEM209, SCARNA27, MIR4678, SARS1, DEPDC5, ZC3H12D, LRRC41, PHKG2, RPL36A-HNRNPH2, RIMBP3B, ZNF442, DDX47, AIMP1, KIF24, CAP1, POC5, DESI2, OXR1, PRR12, NDUFA9,
LOC100507250, REV1, CMTR2, TMEM91, CCDC34, FLJ30679, MIR4442, PACSIN2, AFAP1L1, NNT, TMT1B, PRIM2, SNORA78, DUSP5P1, KDM8, LSM3, DDX42, GCA, TMEM198B, AHSA2P, BOD1, EBF2, YTHDF3, DNAAF3, RUNDC3B,
ESS2, CFAP119, SPRTN, MIR3650, SYNDIG1, UBFD1, PPIL4, STYXL1, VASH1, TRIM4, CDK10, SNORD16, RGL1, LAMA3, RNU11, LINC00526, HEXIM1, ARFGAP2, KNSTRN, PDE4A, ECPAS, MIR4706, ZCCHC9, DLX1, CHD2,
CABYR, TNKS2, CWF19L2, TEX19, LINC00324, TOB2, PPP1R7, ASNSD1, WDR33, CYTH3, ZBED1, CALR3, ZNF134, ZNF512, AFG2B, SLC35H1, H4C2, MIR1538, SYNGAP1, CCDC178, NIFK, GSG1, CCM2, SPRED2, PLEKHG3,
APEX2, KCTD9, AMOTL1, DARS1, ACSM3, ACACA, ZFR2, CDA, PFAS, HEMK2, ERI1, ZFYVE19, MINDY3, STAT4, NHSL1-AS1, PIERCE1, HS2ST1, EOLA2, EXOC7, ATOH7, TTC28-AS1, WRAP73, TCIM, ADPRM, UBE2J1,
NUP43, UNC13D, NDUFB4, PIF1, TRA2B, SRP54, RIDA, BNIP1, MIR3648-1, YIPF3, ARRB2, GPR157, PKM, LOC642361, ATP5MK, HPGD, FMR1, ADAM15, ICA1L, SNORD31, ATF3, C3orf52, ZFP69, RNASEL, GOT1,
CDC37, MIR4449, CUL4A, PLA2G7, H2AC21, IMP3, RNU6ATAC, SH3TC1, GPN1, BLCAP, BSG, MAD2L1BP, DNM2, RABL3, SCYL2, TMEM205, RAB8A, SEPSECS, AKAP10, CHI3L1, C1orf54, RANGAP1, LCN1, BPNT2, DPY19L1,
RIOK1, DPM1, TTC39B, NT5E, MED19, EEF1A1, XPA, BAGE5, ENO4, RBM22, TP53INP2, KHNYN, TTC23, KMT2D, GMCL1, PNPO, PGM2L1, SENP6, LINC00114, SPATA7, RAP1GAP, HNRNPAB, DDX54, WWC2, TTC9C,
CNIH4, RAD51C, PRKAG1, C1orf216, TNFAIP1, SNHG6, HDAC6, DCTN4, RBKS, COPZ1, LOC645513, MIR4716, DNAJB6, TRNP1, ING2, ASB13, UGT8, CELF4, RNASE6, MAST2, DISP1, SREBF2, TKFC, SCML2, SLN,
CEP57, CARF, NR4A1, LOC100506368, CEBPZ, RBM26, MIR3199-1, PACRGL, RPL9, DGKD, ZNF346, NECAP1, SELENOH, HNRNPA2B1, TTC39C, AURKAIP1, SPMIP3, H1-10-AS1, COQ8B, HSPH1, HAS2-AS1, RHAG, LOC150776, SERPINH1, RIPOR3,
EGFEM1P, C8orf82, MIR3143, NIPAL1, LY6S-AS1, XPO6, MAP3K10, DPM2, PDIK1L, TFPI, TDRKH, DHX33, MRPS16, TDRD7, KIF14, MIR3928, ASF1B, IPMK, RND3, POU6F1, ANKZF1, LOC100507373, SRRT, LGI1, SMARCC1,
DKK2, PARN, COMMD4, INTS6, FXR2, RBM33, AKR1B1, SHLD2, ADGRF2P, KLHL20, TNFRSF10A-DT, CCT8, MAP4K3, ALG14, SNAR-A11, DEPTOR, H4C12, CENPBD1P, TSLIG1, BBS7, RNASEH1, ZMAT1, RBM14-RBM4, RNF166, TLE4,
VPS16, RPL17-C18orf32, STRA6, RCN1, SNX17, CRTC3, DROSHA, MRRF, NOL10, ESF1, SLX4IP, NCAPD2, SNRNP40, RNF183, ZHX1, MLST8, ERCC5, CMBL, MIR3178, RTL5, GXYLT1, TUSC2, SLC13A3, USP10, NTHL1,
HOXB4, SNAR-A3, SGIP1, FZD1, PAX3, NQO1, ELAC1, GUSBP3, GFM1, BTG2, ANLN, CMAS, RFX1, TTBK2, CNOT6, KDM6B, IPO7, PGM3, NUDT4, CCSAP, MCCC1, B3GALT5-AS1, SLF2, RNMT, RFK,
ZNF273, MME, KIF1B, EZH2

Gene list: TRIM28
tripartite motif containing 28. The protein encoded by this gene mediates transcriptional control by interaction with the Kruppel-associated box repression domain found in many transcription factors. The protein localizes to the nucleus and is thought to associate with specific chromatin regions. The protein is a member of the tripartite motif family. This tripartite motif includes three zinc-binding domains, a RING, a B-box type 1 and a B-box type 2, and a coiled-coil region. [provided by RefSeq, Jul 2008] (NCBI Entrez Gene Database, 10155)
Link: http://www.ncbi.nlm.nih.gov/gene/10155
